Gene set: Hereditary thrombocytopenia with early-onset myelofibrosis ORPHA:480851
Species: Homo sapiens
Database: Enrichr library Orphanet Augmented 2021
Set type: genes associated with a disease
Resource: http://www.orphadata.org/

Genes (101):
- AGAP3 (ArfGAP with GTPase domain, ankyrin repeat and PH domain 3)
- AGRN (agrin)
- ARF3 (ARF GTPase 3)
- ARHGEF10L (Rho guanine nucleotide exchange factor 10 like)
- ARHGEF11 (Rho guanine nucleotide exchange factor 11)
- BCL2L2 (BCL2 like 2)
- CAPN1 (calpain 1)
- CAPNS1 (calpain small subunit 1)
- CD151 (CD151 molecule (Raph blood group))
- CD276 (CD276 molecule)
- CDC42BPB (CDC42 binding protein kinase beta)
- CDC42EP1 (CDC42 effector protein 1)
- CDC42EP4 (CDC42 effector protein 4)
- CDKN1A (cyclin dependent kinase inhibitor 1A)
- CEP170B (centrosomal protein 170B)
- CHMP4B (charged multivesicular body protein 4B)
- CLDN23 (claudin 23)
- CLIP2 (CAP-Gly domain containing linker protein 2)
- CMIP (c-Maf inducing protein)
- CORO1B (coronin 1B)
- CST3 (cystatin C)
- CTIF (cap binding complex dependent translation initiation factor)
- CTNNA1 (catenin alpha 1)
- CTNND1 (catenin delta 1)
- CTSD (cathepsin D)
- CUEDC1 (CUE domain containing 1)
- CYFIP1 (cytoplasmic FMR1 interacting protein 1)
- CYP2S1 (cytochrome P450 family 2 subfamily S member 1)
- DAGLA (diacylglycerol lipase alpha)
- DDR1 (discoidin domain receptor tyrosine kinase 1)
- DLGAP4 (DLG associated protein 4)
- DNAJC5 (DnaJ heat shock protein family (Hsp40) member C5)
- EFNB1 (ephrin B1)
- EPHB2 (EPH receptor B2)
- FAM20C (FAM20C golgi associated secretory pathway kinase)
- FBXL19 (F-box and leucine rich repeat protein 19)
- GAS2L1 (growth arrest specific 2 like 1)
- GNA12 (G protein subunit alpha 12)
- GPR153 (G protein-coupled receptor 153)
- GRINA (glutamate ionotropic receptor NMDA type subunit associated protein 1)
- GRN (granulin precursor)
- H1-0 (H1.0 linker histone)
- INF2 (inverted formin 2)
- IQSEC2 (IQ motif and Sec7 domain ArfGEF 2)
- ITGB5 (integrin subunit beta 5)
- KDELR1 (KDEL endoplasmic reticulum protein retention receptor 1)
- LHFPL2 (LHFPL tetraspan subfamily member 2)
- LRRC75B (leucine rich repeat containing 75B)
- MARCKS (myristoylated alanine rich protein kinase C substrate)
- MGAT4B (alpha-1,3-mannosyl-glycoprotein 4-beta-N-acetylglucosaminyltransferase B)
- MICALL2 (MICAL like 2)
- MINK1 (misshapen like kinase 1)
- MMP14 (matrix metallopeptidase 14)
- MYO1C (myosin IC)
- NCOR2 (nuclear receptor corepressor 2)
- NDST1 (N-deacetylase and N-sulfotransferase 1)
- NECTIN1 (nectin cell adhesion molecule 1)
- NECTIN2 (nectin cell adhesion molecule 2)
- NHSL3 (NHS like 3)
- NIBAN2 (niban apoptosis regulator 2)
- PDLIM7 (PDZ and LIM domain 7)
- PHETA1 (PH domain containing endocytic trafficking adaptor 1)
- PIP5K1C (phosphatidylinositol-4-phosphate 5-kinase type 1 gamma)
- PLCB3 (phospholipase C beta 3)
- PLD2 (phospholipase D2)
- PLXNB2 (plexin B2)
- PPP1R26 (protein phosphatase 1 regulatory subunit 26)
- PRXL2B (peroxiredoxin like 2B)
- PTMS (parathymosin)
- PXDC1 (PX domain containing 1)
- PYGB (glycogen phosphorylase B)
- QSOX1 (quiescin sulfhydryl oxidase 1)
- RHOC (ras homolog family member C)
- RUSC2 (RUN and SH3 domain containing 2)
- SELENON (selenoprotein N)
- SERINC2 (serine incorporator 2)
- SH3GL1 (SH3 domain containing GRB2 like 1, endophilin A2)
- SH3PXD2B (SH3 and PX domains 2B)
- SHB (SH2 domain containing adaptor protein B)
- SLC9A1 (solute carrier family 9 member A1)
- SNX33 (sorting nexin 33)
- SNX8 (sorting nexin 8)
- SRC (SRC proto-oncogene, non-receptor tyrosine kinase)
- STRN4 (striatin 4)
- TAX1BP3 (Tax1 binding protein 3)
- TMEM51 (transmembrane protein 51)
- TMEM63B (transmembrane protein 63B)
- TNFRSF21 (TNF receptor superfamily member 21)
- TP53I3 (tumor protein p53 inducible protein 3)
- TRAF7 (TNF receptor associated factor 7)
- TTYH3 (tweety family member 3)
- UBE2Z (ubiquitin conjugating enzyme E2 Z)
- VAV2 (vav guanine nucleotide exchange factor 2)
- VPS37C (VPS37C subunit of ESCRT-I)
- ZDHHC1 (zDHHC palmitoyltransferase 1)
- ZMIZ2 (zinc finger MIZ-type containing 2)
- ZNF205 (zinc finger protein 205)
- ZNF219 (zinc finger protein 219)
- ZNF358 (zinc finger protein 358)
- ZNF503 (zinc finger protein 503)
- ZSWIM4 (zinc finger SWIM-type containing 4)
